ROPIVACAINE HYDROCHLORIDE
Homo sapiens, DGIdb

Targets (10):
- SCN10A (sodium voltage-gated channel alpha subunit 10): blocker; ChEMBL
- SCN11A (sodium voltage-gated channel alpha subunit 11): blocker; ChEMBL
- SCN1A (sodium voltage-gated channel alpha subunit 1): blocker; ChEMBL
- SCN2A (sodium voltage-gated channel alpha subunit 2): blocker; ChEMBL
- SCN3A (sodium voltage-gated channel alpha subunit 3): blocker; ChEMBL
- SCN4A (sodium voltage-gated channel alpha subunit 4): blocker; ChEMBL
- SCN5A (sodium voltage-gated channel alpha subunit 5): blocker; ChEMBL
- SCN7A (sodium voltage-gated channel alpha subunit 7): blocker; ChEMBL
- SCN8A (sodium voltage-gated channel alpha subunit 8): blocker; ChEMBL
- SCN9A (sodium voltage-gated channel alpha subunit 9): blocker; ChEMBL
